Organism: Homo sapiens
Source: Harmonizome dataset GO Biological Process Annotations 2015
Set type: biological process

Genes (32):
AK7, CABYR, CCDC39, CCDC40, CELSR2, CFAP221, DNAAF1, DNAAF11, DNAAF19, DNAAF4, DNAAF5, DNAH1, DNAH11, DNAH5, DNAH7, DPCD, HYDIN, KIF27, NME5, NME7, NPHP3, ODAD2, ODAD3, OFD1, RFX3,
ROPN1L, RSPH4A, RSPH9, SPA17, STK36, TTLL1, ULK4

Set: cilium movement
The directed, self-propelled movement of a cilium. (Gene Ontology, GO_0003341)
Link: http://amigo.geneontology.org/amigo/term/GO:0003341
